Organism: Homo sapiens
Source: Harmonizome dataset GeneRIF Biological Term Annotations
Set type: biological term
Association: gene-biological term associations from literature-supported statements describing functions of genes
Measurement: association by literature curation

Genes (7):
- NHEJ1 (non-homologous end joining factor 1)
- ATM (ATM serine/threonine kinase)
- PRKDC (protein kinase, DNA-activated, catalytic subunit)
- LIG1 (DNA ligase 1)
- XRCC6 (X-ray repair cross complementing 6)
- XRCC5 (X-ray repair cross complementing 5)
- XRCC4 (X-ray repair cross complementing 4)

Set: xlf
